Organism: Mus musculus
Source: miEAA, GO Annotations indirect mature

microRNAs (25):
- mmu-miR-10a-5p
- mmu-miR-10b-5p
- mmu-miR-124-3p
- mmu-miR-135b-5p
- mmu-miR-136-5p
- mmu-miR-17-3p
- mmu-miR-1941-3p
- mmu-miR-205-5p
- mmu-miR-208a-5p
- mmu-miR-223-3p
- mmu-miR-24-3p
- mmu-miR-26a-5p
- mmu-miR-290a-5p
- mmu-miR-292a-5p
- mmu-miR-298-5p
- mmu-miR-3079-5p
- mmu-miR-324-3p
- mmu-miR-339-5p
- mmu-miR-511-5p
- mmu-miR-532-5p
- mmu-miR-703
- mmu-miR-706
- mmu-miR-709
- mmu-miR-7b-5p
- mmu-miR-9-5p

microRNA set: positive regulation of neutrophil extravasation (GO:2000391)
